# retrograde axonal transport of mitochondrion

Organism: Xenopus tropicalis
Source: Gene Ontology annotations
Aspect: biological process
Evidence codes: IBA biological aspect of ancestor

The directed movement of mitochondria along microtubules in axons towards the cell body and away from the presynapse.

Genes annotated directly (1):
- actr10 (actin-related protein 10 homolog): involved in, IBA

Identifier: GO:0098958
Synonyms: retrograde axon transport of mitochondria
Parent terms: is a retrograde axonal transport; is a axonal transport of mitochondrion
